Organism: Escherichia coli K-12
Source: Gene Ontology annotations
Aspect: molecular function
Evidence codes: EXP inferred from experiment; IBA biological aspect of ancestor; IDA direct assay; IEA electronic annotation; NAS non-traceable author statement

Genes annotated directly (3):
- csdA: enables, EXP PMID:9278392; IEA; IBA
- iscS: enables, IDA PMID:10739946; EXP PMID:8663056; IEA
- sufS: enables, IDA PMID:10329673; IEA; IBA

Complexes and other annotated entities (5):
- iscS-iscU iron-sulfur cluster assembly complex: enables, NAS PMID:20404999
- csdA L-cysteine desulfurase complex: enables, IDA PMID:9278392
- L-cysteine desulfurase complex: enables, IDA PMID:10739946
- iscS-tusA cysteine desulfurase complex: enables, IDA PMID:16387657
- iscS-thiI sulfurtransferase complex: enables, IDA PMID:10753862

GO term: cysteine desulfurase activity
Catalysis of the reaction: L-cysteine + [enzyme]-cysteine = L-alanine + [enzyme]-S-sulfanylcysteine.
Identifier: GO:0031071
Parent terms: is a sulfurtransferase activity
